Set: GOBP_POSITIVE_REGULATION_OF_T_CELL_MEDIATED_CYTOTOXICITY
Species: Homo sapiens
Database: MSigDB 2026.2.Hs, GO biological process
Description: positive regulation of T cell mediated cytotoxicity
Exact source: GO:0001916

Members (34):
- AZGP1 (alpha-2-glycoprotein 1, zinc-binding)
- CD1A (CD1a molecule)
- CD1B (CD1b molecule)
- CD1C (CD1c molecule)
- CD1D (CD1d molecule)
- CD1E (CD1e molecule)
- CYRIB (CYFIP related Rac1 interactor B)
- FADD (Fas associated via death domain)
- HLA-A (major histocompatibility complex, class I, A)
- HLA-B (major histocompatibility complex, class I, B)
- HLA-C (major histocompatibility complex, class I, C)
- HLA-DRA (major histocompatibility complex, class II, DR alpha)
- HLA-DRB1 (major histocompatibility complex, class II, DR beta 1)
- HLA-E (major histocompatibility complex, class I, E)
- HLA-F (major histocompatibility complex, class I, F)
- HLA-G (major histocompatibility complex, class I, G)
- HLA-H (major histocompatibility complex, class I, H (pseudogene))
- IL12A (interleukin 12A)
- IL12B (interleukin 12B)
- IL12RB1 (interleukin 12 receptor subunit beta 1)
- IL23A (interleukin 23 subunit alpha)
- IL23R (interleukin 23 receptor)
- MR1 (major histocompatibility complex, class I-related)
- NECTIN2 (nectin cell adhesion molecule 2)
- PVR (PVR cell adhesion molecule)
- RAET1E (retinoic acid early transcript 1E)
- RAET1G (retinoic acid early transcript 1G)
- RAET1L (retinoic acid early transcript 1L)
- SLC22A13 (solute carrier family 22 member 13)
- STX7 (syntaxin 7)
- ULBP1 (UL16 binding protein 1)
- ULBP2 (UL16 binding protein 2)
- ULBP3 (UL16 binding protein 3)
- XCL1 (X-C motif chemokine ligand 1)
